# mmu-miR-6960-3p

Organism: Mus musculus
Source: DIANA-TarBase v9

Targets supported by HITS-CLIP (3):
Surf4 BC005537 H1f3
